Organism: Candida parapsilosis CDC317
Source: Gene Ontology annotations
Aspect: biological process
Evidence codes: IEA electronic annotation

Genes annotated directly: acts upstream of or within, IEA (9):
PCL2, PCL1, CPAR2_600740, CLG1, CPAR2_400250, PCL5, CCN1, CPAR2_102210, PCL7

Further genes annotated to more specific terms (1):
TFB3

GO term: regulation of cyclin-dependent protein serine/threonine kinase activity
Any process that modulates the frequency, rate or extent of cyclin-dependent protein serine/threonine kinase activity.
Identifier: GO:0000079
Synonyms: regulation of CDK activity
Parent terms: is a regulation of protein serine/threonine kinase activity
Child terms with annotated genes: positive regulation of cyclin-dependent protein serine/threonine kinase activity (1)
